S100A7A (Homo sapiens): relations recorded in curated interaction databases

S100A7A interacts with AGPAT1 (BioGRID) [PMID 33961781]; APTX (BioGRID) [PMID 33961781]; ASCL1 (BioGRID) [PMID 33961781]; ATP6AP2 (BioGRID) [PMID 33961781]; BPHL (BioGRID) [PMID 33961781]; C18orf21 (BioGRID) [PMID 33961781]; C1orf35 (BioGRID) [PMID 33961781]; CBLL2 (BioGRID) [PMID 33961781]; CCNC (BioGRID) [PMID 33961781]; CCNYL1 (IntAct/BioGRID) [PMID 28514442, 33961781]; CCR1 (BioGRID) [PMID 33961781]; CDK11A (BioGRID) [PMID 33961781]; CDK15 (IntAct/BioGRID) [PMID 28514442, 33961781]; CEP20 (IntAct) [PMID 31837246]; CERS3 (BioGRID) [PMID 33961781]; CHMP3 (BioGRID) [PMID 33961781]; CHMP4C (BioGRID) [PMID 31586073]; CLVS2 (IntAct/BioGRID) [PMID 32296183]; COA5 (BioGRID) [PMID 33961781]; DDX39B (BioGRID) [PMID 32989256]; DPPA4 (BioGRID) [PMID 33961781]; EEF1A2 (BioGRID) [PMID 33961781]; EIF4E2 (BioGRID) [PMID 33961781]; EMC4 (BioGRID) [PMID 33961781]; ERCC3 (BioGRID) [PMID 33961781].
S100A7A interacts with FLYWCH2 (BioGRID) [PMID 33961781]; FMNL2 (BioGRID) [PMID 33961781]; FMOD (BioGRID) [PMID 33961781]; FUNDC2 (BioGRID) [PMID 33961781]; G3BP1 (BioGRID) [PMID 26777405]; GABPA (BioGRID) [PMID 33961781]; GFER (BioGRID) [PMID 33961781]; GOT1 (BioGRID) [PMID 33961781]; GUCY1A1 (BioGRID) [PMID 33961781]; HTRA4 (IntAct/BioGRID) [PMID 31470122]; KLHL11 (BioGRID) [PMID 33961781]; KYAT1 (BioGRID) [PMID 33961781]; MBD4 (BioGRID) [PMID 33961781]; MIP (BioGRID) [PMID 33961781]; MOGAT3 (BioGRID) [PMID 33961781]; MRPL39 (BioGRID) [PMID 33961781]; MYH9 (IntAct) [PMID 31837246]; NPTN (BioGRID) [PMID 33961781]; NRSN1 (BioGRID) [PMID 33961781]; NUDT3 (BioGRID) [PMID 33961781]; OR2A4 (BioGRID) [PMID 33961781]; PHF11 (BioGRID) [PMID 33961781]; PIGT (BioGRID) [PMID 33961781]; PINK1 (BioGRID) [PMID 33961781]; PPP2R2B (BioGRID) [PMID 33961781].
S100A7A interacts with PRKAR1A (IntAct/BioGRID) [PMID 31980649]; PRKCI (IntAct/BioGRID) [PMID 31980649]; PTDSS1 (BioGRID) [PMID 33961781]; RASGEF1C (IntAct/BioGRID) [PMID 28514442, 33961781]; RHBDD1 (BioGRID) [PMID 33961781]; RIPPLY3 (BioGRID) [PMID 33961781]; RNF115 (BioGRID) [PMID 33961781]; RTCA (BioGRID) [PMID 33961781]; S100A7L2 (IntAct/BioGRID) [PMID 32296183]; SARAF (BioGRID) [PMID 33961781]; SCGB1D1 (BioGRID) [PMID 33961781]; SKI (BioGRID) [PMID 33961781]; SLC25A6 (BioGRID) [PMID 33961781]; SLC37A4 (BioGRID) [PMID 33961781]; SLC8A1 (IntAct) [PMID 31837246]; SSBP2 (BioGRID) [PMID 33961781]; SSUH2 (BioGRID) [PMID 33961781]; ST7 (BioGRID) [PMID 33961781]; STX17 (BioGRID) [PMID 33961781]; SUSD3 (IntAct/BioGRID) [PMID 26186194, 28514442, 33961781]; TBC1D22B (IntAct/BioGRID) [PMID 28514442, 33961781]; TREX2 (BioGRID) [PMID 33961781]; TSPAN6 (BioGRID) [PMID 33961781]; UBAC2 (BioGRID) [PMID 33961781]; UGT1A10 (IntAct/BioGRID) [PMID 26186194, 28514442, 33961781].
S100A7A interacts with ZFPL1 (BioGRID) [PMID 33961781]; ZNF550 (BioGRID) [PMID 33961781]; ZNF674 (BioGRID) [PMID 33961781].